Gene list: CDC42
Species: Homo sapiens
Database: Harmonizome dataset Hub Proteins Protein-Protein Interactions
Description: cell division cycle 42. The protein encoded by this gene is a small GTPase of the Rho-subfamily, which regulates signaling pathways that control diverse cellular functions including cell morphology, migration, endocytosis and cell cycle progression. This protein is highly similar to Saccharomyces cerevisiae Cdc 42, and is able to complement the yeast cdc42-1 mutant. The product of oncogene Dbl was reported to specifically catalyze the dissociation of GDP from this protein. This protein could regulate actin polymerization through its direct binding to Neural Wiskott-Aldrich syndrome protein (N-WASP), which subsequently activates Arp2/3 complex. Alternative splicing of this gene results in multiple transcript variants. Pseudogenes of this gene have been identified on chromosomes 3, 4, 5, 7, 8 and 20. [provided by RefSeq, Apr 2013] (NCBI Entrez Gene Database, 998)
Link: http://www.ncbi.nlm.nih.gov/gene/998
Set type: hub protein
Association: protein-hub protein associations from aggregated protein-protein interaction data
Measurement: association by data aggregation

Genes (187):
A2M, ACTR3, ADH1B, AHSG, AKT1, ANXA2, APOH, ARHGAP1, ARHGAP10, ARHGAP17, ARHGAP26, ARHGAP27, ARHGAP29, ARHGAP32, ARHGAP35, ARHGAP44, ARHGAP5, ARHGDIA, ARHGDIB, ARHGDIG, ARHGEF1, ARHGEF11, ARHGEF25, ARHGEF6, ARHGEF7,
ARRB1, ARRB2, BAIAP2, BCR, BIN1, BNIP2, BNIPL, BRD10, CASP3, CASP7, CBL, CDC42, CDC42BPA, CDC42BPB, CDC42BPG, CDC42EP1, CDC42EP2, CDC42EP3, CDC42EP4, CDC42EP5, CDC42SE1, CDC42SE2, CFHR4, CHN1, CLIP1,
CNTNAP1, CPN1, CSN2, CSPG4, CTNND1, DEF6, DIAPH2, DIAPH3, DNAJA3, DOCK7, DOCK8, DOCK9, ECT2, EEF1G, EIF2AK2, ERG28, ERRFI1, ETFA, FARP2, FGD1, FGD3, FGD4, FLNA, FMNL2, FNBP1,
FNBP1L, FNTA, GDI1, GOPC, GRM1, HERC2, IQGAP1, IQGAP2, IQGAP3, ITGB1BP1, ITSN1, KAT5, KDR, KIN, KTN1, LCK, LGALS1, LRIF1, MAP3K1, MAP3K10, MAP3K11, MAP3K4, MAPK11, MAPK12, MAPK13,
MAPK14, MAPK8, MAPK9, MARK4, MCF2, MCF2L, MCM3AP, METAP2, MT-CO1, MUC12, MYO6, MYO9A, NCF2, NEDD4, NET1, NGEF, NPHS1, NUF2, OCRL, OPHN1, PAK1, PAK2, PAK3, PAK4, PAK5,
PAK6, PARD3, PARD6A, PARD6B, PARD6G, PDE6D, PGGT1B, PIK3R1, PLD1, PLEKHG2, PRKCA, PRKCG, PRKCI, PRKCZ, PRTN3, RAC1, RAC2, RACGAP1, RALBP1, RAP1GDS1, RHOJ, RIF1, ROCK1, RPL22, RPL23,
RPS6KB1, S100A9, SCRIB, SH2D1A, SH3D19, SPI1, SPSB1, SRC, SRGAP1, SRGAP2, SRGAP3, ST13, STAU1, STK24, SYNE1, TBC1D3, TBC1D3F, TNF, TNK2, TP53, TRAF6, TRIM21, TRIP10, UBC, UBR1,
UNC119, VAMP2, VAV1, VAV2, VAV3, VRK2, WAS, WASF1, WASF2, WASL, ZNF175, ZNF234
